transcription coactivator binding
Rattus norvegicus, Gene Ontology annotations

Binding to a transcription coactivator, a protein involved in positive regulation of transcription via protein-protein interactions with transcription factors and other proteins that positively regulate transcription. Transcription coactivators do not bind DNA directly, but rather mediate protein-protein interactions between activating transcription factors and the basal transcription machinery.

Identifier: GO:0001223
Parent terms: is a transcription coregulator binding
Aspect: molecular function
Evidence codes: IEA electronic annotation; IPI physical interaction; ISO sequence orthology; ISS sequence or structural similarity

Genes annotated directly (14):
- Creb1 (cAMP responsive element binding protein 1): enables, IPI with UniProtKB:P45481 PMID:9413984
- Crebbp (CREB binding lysine acetyltransferase): enables, IPI with Ep300 PMID:15598887; ISO
- Esr1 (estrogen receptor 1): enables, IPI with Ppargc1a PMID:18511507; ISO
- Foxo1 (forkhead box O1): enables, IPI with Ppargc1a PMID:19273580
- Hand2 (heart and neural crest derivatives expressed 2): enables, IPI with UniProtKB:Q8BJ14 PMID:11994297
- Hif1a (hypoxia inducible factor 1 subunit alpha): enables, ISS; ISO
- Hnf1a (HNF1 homeobox A): enables, IPI with Ep300 PMID:15598887
- Map3k7 (mitogen activated protein kinase kinase kinase 7): enables, IPI with Trim8 PMID:27956576
- Nfatc1 (nuclear factor of activated T-cells 1): enables, IPI with Ep300 PMID:22566696
- Nr3c2 (nuclear receptor subfamily 3, group C, member 2): enables, IPI with RGD:732737 PMID:10847590
- Ppara (peroxisome proliferator activated receptor alpha): enables, IPI with Ppargc1a PMID:22464285; IEA
- Pparg (peroxisome proliferator-activated receptor gamma): enables, IPI with Med1 PMID:10037764; IEA
- Six1 (SIX homeobox 1): enables, IPI with Eya2 PMID:22197309; IPI with Eya4 PMID:26499333
- Tfam (transcription factor A, mitochondrial): enables, IPI with Ppargc1a PMID:23297307

Genes annotated directly: enables, IEA; ISO (16):
- Atf7 (activating transcription factor 7)
- Ccnt2 (cyclin T2)
- Ctnnbip1 (catenin, beta-interacting protein 1)
- Flywch1 (FLYWCH-type zinc finger 1)
- Gata1 (GATA binding protein 1)
- Gata2 (GATA binding protein 2)
- Gata4 (GATA binding protein 4)
- Med1 (mediator complex subunit 1)
- Nhlh2 (nescient helix loop helix 2)
- Ppard (peroxisome proliferator-activated receptor delta)
- Rara (retinoic acid receptor, alpha)
- Rpl23 (ribosomal protein L23)
- Smad3 (SMAD family member 3)
- Smad4 (SMAD family member 4)
- Tert (telomerase reverse transcriptase)
- Zbtb17 (zinc finger and BTB domain containing 17)

Genes annotated directly: enables, ISO (29):
- Lhx3 (LIM homeobox 3)
- Rorc (RAR-related orphan receptor C)
- Ar (androgen receptor)
- Gata3 (GATA binding protein 3)
- Gata6 (GATA binding protein 6)
- Zbtb8a (zinc finger and BTB domain containing 8A)
- Med6 (mediator complex subunit 6)
- Stat6 (signal transducer and activator of transcription 6)
- Ep300 (EP300 lysine acetyltransferase)
- Ahr (aryl hydrocarbon receptor)
- Tp53 (tumor protein p53)
- Trerf1 (transcriptional regulating factor 1)
- Epas1 (endothelial PAS domain protein 1)
- Rela (RELA proto-oncogene, NF-kB subunit)
- Bex2 (brain expressed X-linked 2)
- Stat4 (signal transducer and activator of transcription 4)
- Rora (RAR-related orphan receptor A)
- Stat1 (signal transducer and activator of transcription 1)
- Cit (citron rho-interacting serine/threonine kinase)
- Cdk9 (cyclin-dependent kinase 9)
- Thrb (thyroid hormone receptor beta)
- Rxra (retinoid X receptor alpha)
- Nr4a3 (nuclear receptor subfamily 4, group A, member 3)
- Med25 (mediator complex subunit 25)
- Runx1 (RUNX family transcription factor 1)
- Pgr (progesterone receptor)
- Nfkb1 (nuclear factor kappa B subunit 1)
- Tead2 (TEA domain transcription factor 2)
- Zbtb49 (zinc finger and BTB domain containing 49)
